GO term: cell cortex region
Species: Gallus gallus
Database: Gene Ontology annotations
Description: The complete extent of cell cortex that underlies some some region of the plasma membrane.
Identifier: GO:0099738
Synonyms: perimembrane region
Parent terms: is a cell cortex; is a cytoplasmic region
Child terms with annotated genes: apical cortex (3); basal cortex (3); lateral cell cortex (1); presynaptic active zone cytoplasmic component (13); equatorial cell cortex (1)
Aspect: cellular component
Evidence codes: ISS sequence or structural similarity

Genes annotated directly (1):
- DCTN1 (dynactin subunit 1): located in, ISS

Further genes annotated to more specific terms (21):
ERC2, RIMS1, NUMA1, ERC1, INSC, CTBP2, RIMS4, SAPCD2, RIMBP2, OSBPL2, CLASP2, PHLDB1, ARHGAP19, RIMS2, CTNNB1, PCLO, PHLDB2, RIMS3, PRKCZ, CTBP1, BSN
